DNA binding
Mus musculus, miEAA, miRPathDB GO Molecular function mature

microRNAs (5):
mmu-miR-135a-5p, mmu-miR-135b-5p, mmu-miR-369-5p, mmu-miR-5104, mmu-miR-713
